Dendritic Cell Lung Human
Homo sapiens, Enrichr library CellMarker 2024

Set type: marker genes of a cell type
Resource: http://bio-bigdata.hrbmu.edu.cn/CellMarker/

Genes (22):
CCL20, CCL22, CCR6, CD1A, CD1C, CD207, CD209, CD74, CD83, CLEC4C, CLEC9A, DUSP4, FCER1G, HLA-DRA, IL3RA, IRF7, ITGAE, ITGAX, LAMP3, THBD, TNFRSF9, TYROBP
